Organism: Sus scrofa
Source: Gene Ontology annotations
Aspect: biological process
Evidence codes: IBA biological aspect of ancestor; IEA electronic annotation

Genes annotated directly (1):
- NPW (neuropeptide W): involved in, IBA; IEA

Genes annotated directly: involved in, IEA (7):
- STRA6 (signaling receptor and transporter of retinol STRA6)
- HCRTR2 (hypocretin receptor 2)
- PMCH (pro-melanin concentrating hormone)
- GPR83 (G protein-coupled receptor 83)
- HCRT (hypocretin neuropeptide precursor)
- HCRTR1 (hypocretin receptor 1)
- HTR2C (5-hydroxytryptamine receptor 2C)

Genes annotated directly: involved in, IBA (5):
NPB, NPY, PPY, PRLH, PYY

Further genes annotated to more specific terms (12):
- TMEM63B (transmembrane protein 63B)
- EN1 (engrailed homeobox 1)
- CNTN2 (contactin 2)
- GHSR (growth hormone secretagogue receptor)
- CARTPT (CART prepropeptide)
- ACE2 (angiotensin converting enzyme 2)
- STAT3 (signal transducer and activator of transcription 3)
- GUCA2B (guanylate cyclase activator 2B)
- CCK (cholecystokinin)
- LEP (leptin)
- AGRP (agouti related neuropeptide)
- BSX (brain specific homeobox)

GO term: feeding behavior
Behavior associated with the intake of food.
Identifier: GO:0007631
Synonyms: behavioral response to food; behavioural response to food; feeding behaviour
Parent terms: is a behavior
Child terms with annotated genes: adult feeding behavior (5); eating behavior (6); drinking behavior (3)
